Organism: Homo sapiens
Source: miEAA, NPInter mature

microRNAs (11):
hsa-miR-183-3p, hsa-miR-190a-5p, hsa-miR-190b-5p, hsa-miR-374a-3p, hsa-miR-374b-3p, hsa-miR-374c-5p, hsa-miR-485-3p, hsa-miR-491-3p, hsa-miR-494-3p, hsa-miR-520f-3p, hsa-miR-655-3p

microRNA set: SFSWAP
